Peptic Ulcer
Homo sapiens, Harmonizome dataset CTD Gene-Disease Associations

An ulcer of the gastrointestinal tract. (Human Phenotype Ontology, HP_0004398)

Link: http://ctdbase.org/detail.go?type=disease&acc=MESH:D010437
Set type: disease
Association: gene-disease associations by manual literature curation
Measurement: association by literature curation

Genes (41):
- GAST (gastrin)
- EDN1 (endothelin 1)
- IL1B (interleukin 1 beta)
- TNF (tumor necrosis factor)
- CYP2C9 (cytochrome P450 family 2 subfamily C member 9)
- MPO (myeloperoxidase)
- IL6 (interleukin 6)
- SLC22A1 (solute carrier family 22 member 1)
- PTGS2 (prostaglandin-endoperoxide synthase 2)
- SLC22A2 (solute carrier family 22 member 2)
- CXCL1 (C-X-C motif chemokine ligand 1)
- SLC22A7 (solute carrier family 22 member 7)
- IFNG (interferon gamma)
- SLC22A6 (solute carrier family 22 member 6)
- SLC22A11 (solute carrier family 22 member 11)
- SELL (selectin L)
- IL10 (interleukin 10)
- SLC22A9 (solute carrier family 22 member 9)
- NOS2 (nitric oxide synthase 2)
- UGT1A3 (UDP glucuronosyltransferase family 1 member A3)
- UGT1A1 (UDP glucuronosyltransferase family 1 member A1)
- ALB (albumin)
- REN (renin)
- CXCL8 (C-X-C motif chemokine ligand 8)
- HRH2 (histamine receptor H2)
- SLC22A8 (solute carrier family 22 member 8)
- CASP3 (caspase 3)
- CCND1 (cyclin D1)
- PCNA (proliferating cell nuclear antigen)
- HSPA1A (heat shock protein family A (Hsp70) member 1A)
- PTGS1 (prostaglandin-endoperoxide synthase 1)
- ABCB11 (ATP binding cassette subfamily B member 11)
- EGFR (epidermal growth factor receptor)
- IL4 (interleukin 4)
- UGT2B7 (UDP glucuronosyltransferase family 2 member B7)
- UGT1A10 (UDP glucuronosyltransferase family 1 member A10)
- VEGFA (vascular endothelial growth factor A)
- CALCA (calcitonin related polypeptide alpha)
- FOS (Fos proto-oncogene, AP-1 transcription factor subunit)
- TGFA (transforming growth factor alpha)
- UGT1A9 (UDP glucuronosyltransferase family 1 member A9)
